# PMC7566571-supp 075176.120 Supplemental Tables.xlsx-Supplemental Table S4-Down With -3P 2 In HAC Vs Con 237

Organism: Homo sapiens
Source: Enrichr library Rummagene signatures
Set type: gene sets mined from supplementary tables of open-access papers
Resource: https://rummagene.com/

Labelled down (226):
RGS2, CBLB, YWHAG, FBXO6, PDE4B, DDX17, PLEKHA4, H1-2, HTATIP2, PLSCR1, WTAP, IQGAP1, IFI27L1, NFIL3, FRMD6, H2BC13, NCK2, AGRN, BMPR2, TMEM245, PTBP3, SLC15A4, STC1, RAB3GAP1, BIRC3,
XAF1, PAK2, SP100, AASDHPPT, PSMB8, PEX19, HERC6, IRF7, CCL20, HINT3, OAS2, ANKRD12, TNFSF13B, TRIM25, SNX11, MAP2K1, PARP14, GBP3, AKAP11, ADCY9, RIOK3, CAMSAP2, PTGER2, ASB8, PCNX4,
GBP2, CBL, BST2, IFI35, SCG2, ZMAT3, TXNIP, B4GALT5, AGL, CCAR2, NFKBIZ, MT3, PGM2L1, H2AC4, HECA, GPR19, TYMP, PTGES, HELZ2, MYADM, TLE4, HMGCS1, ATP6V1D, H2AC20, STX12,
IRAK2, IFIH1, SDC4, PHLDA1, ENO2, RAB21, IFI44L, NUDT21, ARRDC2, GDF15, SLC15A3, HMOX1, ZDHHC17, MARCHF6, DAZAP2, MT2A, GBP1, MT1X, FBXO32, PIM1, HFE, SAR1A, UNC93B1, DEPP1, MYD88,
NOL3, KCTD9, PARP9, RND3, MX2, TRIM69, OAS1, IFI27L2, LHFPL2, OSGIN1, TMBIM1, PSMA3, PLCG2, RAB8B, STAT1, CPEB2, KLHL24, MYL12A, CDS2, CHMP5, UBL3, TPST2, DIP2B, SKP1, MARCKS,
DUSP5, SEMA4B, FBXO33, H2AC19, EIF2AK2, IRAK3, TULP4, PTEN, ISG15, IFIT1, OAS3, MLLT11, PTGER4, H2AC18, H1-10, IFITM3, SLC2A1, RNF213, MFSD1, IFIT3, APH1B, NKIRAS2, IFITM1, IFI27, MGAT2,
TOR1AIP1, CASP1, STAT2, RBCK1, PIGC, TRIM38, PARP10, PHF11, PPME1, MFSD12, SMARCC1, GID8, IDS, MYL12B, SPRED1, PLK2, KANSL1, CHIC2, EDC4, H2BC5, MBP, NCOA7, SLC40A1, LY6E, ZFP36L1,
REEP5, LAP3, TRIM21, SPP1, CLIP1, NOS2, SDHAF3, RPIA, B2M, H2AC8, G0S2, FNIP2, CDKN1A, ADAR, GCNT3, CHKB, CYTH1, STMN3, VCPIP1, EVI2A, VPS26C, UBE2L6, SLC20A2, IL18BP, PLEKHF1,
ATP6V1A, TAP1, REC8, SAMD9L, PLPP3, TXNRD1, PARP12, PAG1, EPSTI1, IRF9, SOX7, RSAD2, CCL8, IFI44, MAP1LC3A, NMB, ADAM10, MX1, IFIT1B, CAPZB, WRAP73, TIPARP, ZNFX1, ATXN7L3B, NAP1L5,
SLC7A1

Study: PMC7566571
